microRNA set: ING4
Species: Homo sapiens
Database: miEAA, NPInter mature

microRNAs (12):
hsa-miR-1253 hsa-miR-146a-3p hsa-miR-1910-5p hsa-miR-194-3p hsa-miR-3065-3p hsa-miR-31-3p hsa-miR-330-3p hsa-miR-520d-3p hsa-miR-524-3p hsa-miR-570-3p hsa-miR-642a-5p hsa-miR-650
